Cell type: CGE_283, allen brain
Species: Homo sapiens
Database: Human Reference Atlas ASCT+B tables
Located in: cerebral cortex
Organ: allen brain
References: Siletti, Kimberly et al. 2022. "Transcriptomic diversity of cell types across the adult human brain." bioRxiv. https://doi.org/10.1101/2022.10.12.511898; https://doi.org/10.1101/2022.10.12.511898

Gene markers (4):
CXCL14 SEMA3C SGO1-AS1 SYT10
